# SOX10 (SRY-box transcription factor 10)

Organism: Homo sapiens
Source: ChEA3 tissue library, ovary
Content: genes co-expressed with the factor in samples of this tissue

Co-expressed genes (300):
OR51H2P, SUMO2P17, MED28P8, KRTAP10-13P, RP11-549A6.1, AMELX, RP6-218J18.2, RP5-964H19.2, MTND4LP10, LGALS7, RP11-97N10.1, RP11-397E7.4, RP11-747H12.1, RP11-510M2.4, CICP11, RP5-901A4.5, RP11-565H13.3, SLC25A5P5, MTND1P11, ABCA17P, RP11-1109M24.15, CH507-254M2.4, IFNL4, AC018442.1, OR51F5P,
ASS1P1, KRT8P23, RP11-560A7.1, RP11-296P7.4, GALNTL6, BTN1A1, WFIKKN1, GARIN5B, SLC1A7, MYL10, EXOGP1, ATRIP, FIG4, PTCRA, CICP20, CLRN2, Z95704.3, ZNF724, RP11-419M24.5, RP11-807H22.5, CTD-2258A20.3, ARL2BPP1, CDH22, HARS1, RP11-677O4.4,
OR2A12, EEF1DP5, OR51I1, USP16, OR8H1, OR7E8P, YBX1P7, MARK2P6, OR10R3P, IRX1, OSCAR, SH2D7, AC006509.4, RP11-140K17.2, RFPL3S, CRYAA, THBD, MTCO1P51, C6orf47, DRG1, BRWD1P3, SLC5A5, CCDC154, CNGA4, CALR4P,
RP11-333A23.2, KSR2, RP11-355I22.8, P2RX6, TSNARE1, BEND3P2, SLC22A8, FAM90A10, TEDDM1, RP11-420H19.1, RP3-497J21.1, PLEKHG7, FCN1, EPHA1, ATG2A, SMIM19, RAB44, CNGA1, SLC49A3, SPHK1, ADCY10P1, PSTPIP1, ZBTB14, RP1-4G17.5, PPP1R21,
RP11-794P6.2, WDR81, KRTAP5-9, EEF1A1P34, RP11-995C19.2, AC092570.4, FAM27E3, WFDC10B, SPATA31A7, MYO5BP3, BX842568.1, ZNF775, AC002984.2, RP11-241I20.1, DUX4L27, OR52I1, IGKV1D-17, CTD-2033A16.2, SEPTIN4, HHIPL2, KEL, CTB-88F18.2, CTB-95D12.1, SLC35G3, DUSP8P1,
FKBP4P2, SAXO4, RP11-798G7.4, SRCIN1, CLCN3, OR7E29P, GNB5, HDAC6, RP1-128M12.3, TUBBP8, RREB1, RP11-927P21.7, GRAMD4P8, TRBV7-3, CHCHD2P9, CTD-2521M24.10, KRT78, RP11-546B8.1, GGTLC1, SPDYE20P, CHIC2, ZNF890P, CTD-2554C21.1, RP11-385D13.1, POU4F3,
CH507-236L23.2, CH507-338C24.2, ZBED8, RP11-49K24.9, ANAPC7, PLEKHA7, PRRG2, PDE10A, MTND3P2, PKNOX2, DUSP8P2, DNM1P46, SPATA31B1P, AC104389.31, RASA4DP, TNK1, RP11-516A11.1, ATP2B3, LONRF2P1, TMCO1, RYR1, LYL1, RP11-1023L17.1, SEC11A, ZNF101P1,
RP11-343H5.4, YRDC, OR2A5, KRT26, LPIN3, CTB-1I21.2, INTS5, C20orf204, ZFYVE21, AGAP13P, MAMLD1, FXYD1, VASH2, ERICH6B, SLC35G6, RP11-475E11.2, AC008265.2, RPL7AP33, OR8R1P, RP4-614O4.11, ARPP21, FKBP4P8, LTA, FAM90A18, FAM90A19,
FAM90A8, FBXW8, FAM90A3, FAM90A14, U51561.1, FAM90A5, RP11-956A19.1, RNASE4, FAM90A16, FAM90A9, NKG7, FAM90A4P, ZNF320, RPS11P1, FA2H, TAFA1, AC011043.2, AC011841.1, TBC1D29P, TCEANC, MFSD6L, MMP28, TNPO1P2, OR5P1P, WDR4,
ZFYVE19, BCORL1, NPIPB4, KCNG4, CHCHD2P7, C16orf96, GSC, RP5-1041C10.3, RP11-368J22.2, DEK, FAM90A13, RP11-753G20.2, NHERF4, USP17L18, DNHD1, PGA3, RP4-728D4.3, UBXN11, IRGM, PGAM1P3, MECOM, RP11-84C10.1, HLA-V, PCDHA11, RP4-583P15.14,
CCDC140, MMACHC, CBX3P4, IL5RA, IGSF9, OR51E2, FAM8A6P, TRPC4, PANO1, TPMT, RBM25, BCAM, HOXA2, TOP3BP1, HSPE1P5, SACK1E, OR6T1, RPTN, MTND4P4, SRRD, RP11-80H18.3, GJA3, MYOZ1, THAP12P5, RP11-328C8.2,
KIF21B, DENND2B, BMP10, PDZD2, RP5-1121H13.1, RP11-382N13.6, WFDC12, LY6G6F, GABRA2, USP17L24, USP17L25, USP17L26, FBXL9P, OLIG1, HMGB1P41, SLC2A4, SIGLEC1, SPRN, CIMAP1A, ANGEL1, SLC37A1, NRL, IFNA5, NCF1B, GPRASP3P1
